GO term: oxygen binding
Species: Candida parapsilosis CDC317
Database: Gene Ontology annotations
Description: Binding to oxygen (O2).
Identifier: GO:0019825
Parent terms: is a small molecule binding
Aspect: molecular function
Evidence codes: IEA electronic annotation

Genes annotated directly (3):
- CPAR2_105070 (uncharacterized protein): enables, IEA
- CPAR2_210420 (uncharacterized protein): enables, IEA
- YHB1 (Yhb1p): enables, IEA
